# purine deoxyribonucleosides salvage

Organism: Homo sapiens
Source: HumanCyc, ConsensusPathDB

Genes (13):
NME7 NME2P1 NME2 NME6 NME3 DGUOK NME1-NME2 NME1 NME4 AK5 NME5 DCK GUK1
